# ROR1 (ROR family WNT receptor 1)

Organism: Homo sapiens
Source: KEA3, GTEx.coexp library
Content: genes co-expressed with the kinase across GTEx samples

Co-expressed genes (300):
ABI3BP, ACTA2, ACTN4, ACVR1, ADAM9, ADAMTS6, ADARB1, ADIRF, AEBP2, ALDH1B1, ALDH1L2, AMIGO2, ANGPT1, ANTXR1, ARCN1, ARSJ, ARSK, ATL3, AXL, BCL9L, BICC1, BMPR1A, BTBD7, C12orf75, C1QTNF2,
C1QTNF7, CALHM5, CALU, CAVIN1, CAVIN3, CC2D2A, CCDC102A, CCDC107, CD151, CD276, CDC73, CDH11, CDH13, CFAP97, CHML, CHST14, CHSY3, CLIC4, CLMAT3, COL14A1, COL18A1, COL5A2, COL8A1, COL8A2, CORO1C,
CPED1, CRIM1, CRLF1, CRTAP, CSPG4, CSRP2, CTHRC1, DDX50, DNAJC13, DSEL, DSTN, DTWD1, ECM2, EEA1, EFEMP1, EFEMP2, EHD2, ENAH, ENOX2, EOGT, EPS8, ESD, ESYT2, EVC, EVC2,
EXT1, EXT2, FAM114A1, FAP, FAT4, FBLIM1, FBLN5, FERMT2, FGF13-AS1, FHL5, FILIP1L, FKBP10, FKBP14, FKBP7, FKBP9, FLNA, FMOD, FN1, FNDC3B, FOXC1, FOXC2, FOXC2-AS1, FOXL1, FSTL1, FZD2,
GAS6, GAS6-DT, GINM1, GLG1, GLT8D2, GNB4, GNG12, GPC6, GPR176, GPR20, GPR63, GPX8, HAUS7, HCCAT5, HDX, HEY2, HLX-AS1, HOTAIR, HOXA10-AS, HOXC4, HSPG2, HTR1B, INHBA, ITGAV, ITGB1,
ITGB5, ITGBL1, ITPRIPL2, JAK2, KCNA5, KCTD10, KCTD9, KIRREL1, KLHL20, LAMC1, LATS2, LDLRAD2, LEPROT, LETR1, LINC00310, LINC00607, LINC00670, LINC00857, LINC01139, LINC01265, LINC01352, LINC01376, LINC02398, LINC02544, LINC02817,
LOX, LOXL1, LOXL1-AS1, LTBP1, MAN2A1, MAP7D3, MARVELD1, MBNL1, MBTPS2, MCAM, METTL24, MFAP2, MFGE8, MIB1, MIPOL1, MIR199A2, MMGT1, MMP14, MSC-AS1, MSRB3, MYL9, MYO1D, MYOF, NAALADL2, NAV2,
NBEAL1, NPR3, NTF3, OLFML3, OPN1SW, P4HA2, PABIR1, PABPC5, PALM2AKAP2, PARD3B, PCDH18, PCDHB11, PCDHB7, PCDHB8, PCDHGA2, PCDHGA4, PCDHGA5, PCDHGA6, PCDHGA7, PCDHGB3, PCDHGB4, PCSK7, PCYOX1, PDGFC, PHETA2,
PIGK, PIGT, PITPNB, PKD2, PLCE1-AS1, PLS3, POFUT1, POGLUT2, POGLUT3, PPIC, PPP1R14A, PRDM16, PRDM6, PRIMPOL, PRKD1, PRKG1, PRR16, PRRX2, PRSS23, PTGIS, PTPRG, PXDC1, PXDN, RAB23, RAB34,
RAB3GAP1, RAI14, RAP1B, RASAL2, RASAL2-AS1, RASL12, RASSF3, RBM43, RECK, RECQL, REEP3, REXO2, RGS5, RNF180, ROCK1, RPS27L, RRAS, RSU1, RTL8B, SCARF2, SDK1, SEC23A, SEC24D, SEC31A, SH3RF3,
SHOX2, SLC9D1, SMARCE1, SMIM10, SNX18, SNX33, SNX7, SSR4P1, STAG1, STK38L, STS, STXBP4, SULF1, SUSD5, SYDE1, TAGLN, TASP1, TBX18, TBXA2R, TIMP2, TIPE3, TLN1, TM2D1, TMED7, TMEM181,
TMEM43, TMEM47, TMSB15B, TMTC1, TNS1, TPM4, TRABD2B, TRAM1, TRAM2, TWSG1, UGGT2, VASN, VCL, VGLL3, VIRMA, WDR1, WTIP, YAP1, YIPF5, YY2, ZFHX3, ZNF322, ZNF362, ZNF618, ZNF699
